# Zfp618

Organism: Mus musculus
Source: miEAA, miRTarBase mature

microRNAs (4):
mmu-miR-7b-5p, mmu-miR-329-3p, mmu-miR-362-3p, mmu-miR-15a-5p
